# resistance to chemicals: decreased (fluconazole)

Organism: Candida albicans SC5314
Source: Candida Genome Database phenotype annotations

Genes whose perturbation gives this phenotype (141):
- SPT8: null, homozygous diploid, classical genetics PMID:35350439
- WOR4 (Wor4p): null, homozygous diploid, systematic mutation set PMID:22581526
- SRV2 (adenylate cyclase-binding protein): null, homozygous diploid, classical genetics PMID:14506030
- MRE11 (MRX complex nuclease subunit): null, homozygous diploid, classical genetics PMID:17965250
- SUR7 (Sur7p): null, homozygous diploid, classical genetics PMID:18799621
- RBF1 (Rbf1p): null, homozygous diploid, classical genetics PMID:24450762
- ERG25 (methylsterol monooxygenase): null, homozygous diploid, classical genetics PMID:36475771
- RTG3 (Rtg3p): null, homozygous diploid, classical genetics PMID:24606409
- PPZ1 (salt homeostasis regulator): null, homozygous diploid, classical genetics PMID:39709149
- NUE2: null, homozygous diploid, classical genetics PMID:31239372
- VPS1 (dynamin-like GTPase): repressible, heterozygous diploid, classical genetics PMID:18296085
- CAS4 (Cas4p): null, heterozygous diploid, classical genetics, sensitivity is intermediate between that of the homozygous null mutant and wild type PMID:18843050; null, homozygous diploid, classical genetics PMID:18843050
- GAL1 (galactokinase): null, homozygous diploid, classical genetics, on galactose (but not glucose) as carbon source PMID:40867993
- XOG1 (glucan 1,3-beta-glucosidase): null, homozygous diploid, classical genetics PMID:22876186
- PKC1 (protein kinase C): null, homozygous diploid, classical genetics PMID:20865172
- FTR2 (Ftr2p): null, homozygous diploid, classical genetics, reversible by iron supplementation PMID:16954314
- UPC2 (Upc2p): null, homozygous diploid, classical genetics PMID:15590814; null, homozygous diploid, systematic mutation set, severely sensitive PMID:20041210; null, homozygous diploid, classical genetics PMID:36475771; 2 more
- SNF5 (Snf5p): null, homozygous diploid, classical genetics, sensitive specifically under hypoxia PMID:38760885
- CMP1 (calcineurin catalytic subunit A): null, homozygous diploid, classical genetics PMID:20865172; null, homozygous diploid, classical genetics PMID:16790813; null, homozygous diploid, classical genetics, wild-type MIC, but decreased survival at drug concentrations over MIC PMID:12753189; 1 more
- RPN4 (stress-regulated transcription factor): null, homozygous diploid, classical genetics, highly susceptible at 37 deg PMID:37075064; null, homozygous diploid, systematic mutation set, strongly sensitive PMID:20041210
- MRR2 (Mrr2p): null, homozygous diploid, systematic mutation set, strongly sensitive PMID:20041210
- RTA2 (phospholipid-translocating ATPase): null, homozygous diploid, classical genetics, Ca2+ induced resistance to fluconazole is abolished, and sensitivity is not affected by calcineurin  PMID:19002381
- CAALFM_C602410WA (NAD(+) diphosphatase): null, homozygous diploid, classical genetics PMID:29203491
- PDR17 (Pdr17p): null, heterozygous diploid, competitive growth PMID:17604452; null, homozygous diploid, classical genetics, specifically hypersensitive to fluconazole PMID:17604452
- GSC1 (1,3-beta-glucan synthase): unspecified, unknown ploidy, classical genetics PMID:15793151
- SPT20 (Spt20p): null, homozygous diploid, classical genetics PMID:24732310
- BGL2 (glucan 1,3-beta-glucosidase): null, homozygous diploid, classical genetics PMID:22876186
- ISW2 (DNA translocase): null, homozygous diploid, systematic mutation set, severely sensitive PMID:20041210
- LEM3 (Lem3p): null, homozygous diploid, classical genetics PMID:41914745
- RCN1 (Rcn1p): null, homozygous diploid, classical genetics PMID:19755168
- CRZ1 (DNA-binding transcription factor): null, homozygous diploid, systematic mutation set, strongly sensitive PMID:20041210; null, homozygous diploid, classical genetics, Ca2+ induced resistance to fluconazole is abolished PMID:19002381; null, homozygous diploid, classical genetics, sensitivity is enhanced in the presence of FK506 PMID:15557662; 1 more
- COE1: null, homozygous diploid, classical genetics PMID:31239372
- ADR1 (DNA-binding transcription factor): null, homozygous diploid, classical genetics PMID:37791798
- CNB1 (calcineurin regulatory subunit B): null, homozygous diploid, classical genetics PMID:15557662
- HYM1 (Hym1p): null, heterozygous diploid, classical genetics, sensitivity is intermediate between that of the homozygous null mutant and wild type PMID:18843050; null, homozygous diploid, classical genetics PMID:18843050
- HFL1 (DNA polymerase epsilon noncatalytic subunit): null, homozygous diploid, classical genetics PMID:24450762
- CHK1 (Chk1p): null, homozygous diploid, classical genetics PMID:17664325
- HCM1 (Hcm1p): null, homozygous diploid, systematic mutation set, strongly sensitive PMID:20041210
- NSG2: null, homozygous diploid, classical genetics PMID:29515531
- MOB2 (Mob2p): null, heterozygous diploid, classical genetics, sensitivity is intermediate between that of the homozygous null mutant and wild type PMID:18843050; null, homozygous diploid, classical genetics PMID:18843050
- BST1: null, homozygous diploid, classical genetics PMID:27708385
- KIC1 (putative serine/threonine protein kinase): null, homozygous diploid, classical genetics PMID:18843050; null, heterozygous diploid, classical genetics, sensitivity is intermediate between that of the homozygous null mutant and wild type PMID:18843050
- FZO1 (mitofusin): null, homozygous diploid, classical genetics PMID:23979757
- VPS21 (Rab family GTPase): null, homozygous diploid, classical genetics PMID:27645241
- CAALFM_C114500CA (polyamine acetyltransferase): null, homozygous diploid, classical genetics PMID:29203491
- QCE1: null, homozygous diploid, classical genetics PMID:31239372
- RHR2 (glycerol-1-phosphatase): null, homozygous diploid, classical genetics, RPMI+MOPS+Histidine medium , 6 hours without shaking at 37 d, 24 hr fluconazole treatment in 96 well plates PMID:23572557
- HSX11 (Hsx11p): null, homozygous diploid, classical genetics PMID:20019081
- RVS161 (amphiphysin-like protein): null, homozygous diploid, classical genetics PMID:19596778
- SWI4 (SBF complex DNA-binding subunit): null, homozygous diploid, classical genetics PMID:20865172
- CDR2 (Cdr2p): null, homozygous diploid, classical genetics, slight decrease PMID:19223631
- MNE1: null, homozygous diploid, classical genetics PMID:31239372
- CWH8 (Cwh8p): null, homozygous diploid, classical genetics, lacks trailing endpoint growth, suggesting FLC might be fungicidal rather than fungistatic PMID:40919816
- VMA4 (H(+)-transporting V1 sector ATPase subunit E): null, homozygous diploid, classical genetics PMID:31542189
- CDR1 (ATP-binding cassette multidrug transporter): reduction of function, heterozygous diploid, classical genetics, D327N, D327A, D1026N, D1026A, and D327N/D1026N mutations lead to severely impaired ATPase activity a PMID:17144665; reduction of function, heterozygous diploid, classical genetics PMID:15381123; null, heterozygous diploid, competitive growth PMID:17604452; 4 more
- SDH8: overexpression, homozygous diploid, classical genetics PMID:39403939
- AGE3 (Age3p): null, homozygous diploid, classical genetics PMID:20140196
- RLM1 (Rlm1p): null, homozygous diploid, classical genetics, increased susceptibility to fluconazole in a biofilm PMID:21666076
- SOG2 (Sog2p): null, heterozygous diploid, classical genetics, sensitivity is intermediate between that of the homozygous null mutant and wild type PMID:18843050; null, homozygous diploid, classical genetics PMID:29203491; null, homozygous diploid, classical genetics PMID:18843050
- CAALFM_C108140WA (uncharacterized protein): null, homozygous diploid, classical genetics, RPMI+MOPS+Histidine medium , 6 hours without shaking at 37 d, 24 hr fluconazole treatment in 96 well plates PMID:23572557
- ATG9 (autophagy protein): null, homozygous diploid, classical genetics PMID:39722442
- ADA2 (chromatin-binding transcription regulator): null, homozygous diploid, classical genetics PMID:19279142
- SGS1 (ATP-dependent DNA helicase): null, homozygous diploid, classical genetics PMID:21511048
- BCK1 (mitogen-activated protein kinase kinase kinase): null, homozygous diploid, classical genetics PMID:20865172
- COE2: null, homozygous diploid, classical genetics PMID:31239372
- PDE2 (3',5'-cyclic-nucleotide phosphodiesterase): null, homozygous diploid, classical genetics PMID:15789349
- FTR1 (high-affinity iron permease): null, homozygous diploid, classical genetics, reversible by iron supplementation PMID:16954314
- CBK1 (serine/threonine protein kinase): null, heterozygous diploid, classical genetics, sensitivity is intermediate between that of the homozygous null mutant and wild type PMID:18843050; null, homozygous diploid, classical genetics PMID:18843050
- SNF7 (ESCRT-III subunit protein): null, homozygous diploid, classical genetics PMID:17005841
- SLD1 (Sld1p): null, homozygous diploid, classical genetics PMID:19047747
- VMA10 (H(+)-transporting V1 sector ATPase subunit G): null, homozygous diploid, classical genetics PMID:31542189
- GZF3 (Gzf3p): null, homozygous diploid, systematic mutation set, strongly sensitive PMID:20041210
- ARF2 (Arf family GTPase): repressible, heterozygous diploid, classical genetics, inducing conditions (no doxycycline) PMID:28192532
- RHT1: null, homozygous diploid, classical genetics, more severe sensitivity at 35 deg C PMID:41105619
- RAD52 (recombinase): null, homozygous diploid, classical genetics PMID:17965250
- IPT1 (inositolphosphotransferase): null, homozygous diploid, classical genetics PMID:16048959; null, homozygous diploid, classical genetics PMID:16246085
- GAL7 (UDP-glucose:hexose-1-phosphate uridylyltransferase): null, homozygous diploid, classical genetics, on galactose (but not glucose) as carbon source PMID:40867993
- ARP1 (actin-related protein 1): null, homozygous diploid, classical genetics PMID:33363697
- CAALFM_C602350CA (pseudouridine synthase): null, homozygous diploid, classical genetics, RPMI+MOPS+Histidine medium , 6 hours without shaking at 37 d, 24 hr fluconazole treatment in 96 well plates PMID:23572557
- PET111: null, homozygous diploid, classical genetics PMID:31239372
- IRE1 (bifunctional endoribonuclease/protein kinase): reduction of function, heterozygous diploid, classical genetics PMID:33403715; null, homozygous diploid, classical genetics PMID:40321158
- CCC2 (Cu(2+)-transporting P-type ATPase): null, homozygous diploid, classical genetics, reversible by iron supplementation PMID:16954314; null, homozygous diploid, classical genetics, l PMID:40589096
- NDT80 (transcription factor): null, homozygous diploid, classical genetics PMID:15561818; null, homozygous diploid, systematic mutation set, severely sensitive PMID:20041210
- HOG1 (mitogen-activated protein kinase): null, homozygous diploid, classical genetics PMID:20140194
- ERG26 (sterol-4-alpha-carboxylate 3-dehydrogenase (decarboxylating)): null, homozygous diploid, classical genetics PMID:36475771
- CYR1 (adenylate cyclase): null, homozygous diploid, classical genetics PMID:14506030
- PDR16 (phosphatidylinositol transporter): null, homozygous diploid, classical genetics PMID:16796687
- GOA1 (Goa1p): null, homozygous diploid, classical genetics PMID:31239372
- ERG11 (sterol 14-demethylase): null, heterozygous diploid, competitive growth PMID:17604452
- NUO3: null, homozygous diploid, classical genetics PMID:31239372
- RAD50 (MRX complex DNA-binding subunit): null, homozygous diploid, classical genetics PMID:17965250
- TAC1 (Tac1p): null, homozygous diploid, classical genetics PMID:15590837; null, homozygous diploid, classical genetics PMID:16452151; null, heterozygous diploid, classical genetics PMID:16452151
- HSP90 (Hsp90 family chaperone): repressible, heterozygous diploid, classical genetics, required for the resistance of biofilms to fluconazole in a mammalian host, compromise of Hsp90 func PMID:21931556; repressible, heterozygous diploid, classical genetics, mutant that does not show wild-type heat- or drug-responsive stress-mediated induction shows increas PMID:19196973
- SWI6 (transcriptional regulator): null, homozygous diploid, classical genetics PMID:20865172
- PTC2 (type 2C protein phosphatase): null, homozygous diploid, classical genetics PMID:20641018
- BCR1 (transcription factor BCR1): null, homozygous diploid, classical genetics, RPMI+MOPS+Histidine medium , 6 hours without shaking at 37 d, 24 hr fluconazole treatment in 96 well plates PMID:23572557
- HXK1 (hexokinase 1): null, homozygous diploid, classical genetics PMID:40996045
- ENO1 (phosphopyruvate hydratase): null, homozygous diploid, classical genetics PMID:23812815
- CYB5 (Cyb5p): null, homozygous diploid, classical genetics PMID:15328107
- YCK2 (serine/threonine protein kinase): null, homozygous diploid, classical genetics PMID:29107946
- HRR25 (serine/threonine protein kinase): repressible, homozygous diploid, classical genetics, repressing conditions (+doxycycline) PMID:35663022
- SMM1 (Smm1p): null, homozygous diploid, classical genetics, RPMI+MOPS+Histidine medium , 6 hours without shaking at 37 d, 24 hr fluconazole treatment in 96 well plates PMID:23572557
- VPS15 (ubiquitin-binding serine/threonine protein kinase): null, homozygous diploid, large-scale survey PMID:24363364
- NDU1: null, homozygous diploid, classical genetics PMID:33720927
- PHR1 (Phr1p): null, homozygous diploid, classical genetics PMID:22876186
- AEP1: null, homozygous diploid, classical genetics PMID:31239372
- HOF1 (formin-binding protein): null, homozygous diploid, classical genetics PMID:31940254
- ERG251 (Erg251p): null, homozygous diploid, classical genetics PMID:29203491; null, homozygous diploid, classical genetics, cannot grow on even low-dose fluconazole PMID:36475771
- GAP1 (Gap1p): null, homozygous diploid, classical genetics, RPMI+MOPS+Histidine medium , 6 hours without shaking at 37 d, 24 hr fluconazole treatment in 96 well plates PMID:23572557
- CAALFM_C111930WA (uncharacterized protein): null, homozygous diploid, classical genetics PMID:36262330
- SEC65 (RNA-binding signal recognition particle subunit): null, homozygous diploid, classical genetics PMID:29203491
- CCH1 (Cch1p): null, homozygous diploid, classical genetics PMID:20865172
- RTA3 (Rta3p): null, homozygous diploid, classical genetics PMID:27480868
- NCP1 (Ncp1p): null, heterozygous diploid, competitive growth PMID:17604452
- NRG1 (Nrg1p): null, homozygous diploid, systematic mutation set, strongly sensitive PMID:20041210
- MNN10 (alpha-1,6-mannosyltransferase): null, homozygous diploid, classical genetics PMID:27144456
- ATG1 (serine/threonine protein kinase): null, homozygous diploid, classical genetics PMID:39722442
- RIM101 (alkaline-responsive transcriptional regulator): null, homozygous diploid, classical genetics PMID:17005841
- TFP1 (H(+)-transporting V1 sector ATPase subunit A): null, homozygous diploid, classical genetics PMID:26255859
- EFG1 (KilA-N domain-containing central transcriptional regulator EFG1): null, homozygous diploid, classical genetics PMID:20491944
- MID1 (Mid1p): null, homozygous diploid, classical genetics PMID:20865172
- CAP1 (DNA-binding transcription factor): gain of function, heterozygous diploid, classical genetics, FLC becomes fungicidal at concentrations higher than the MIC PMID:41628278
- PTC4 (type 2C protein phosphatase): null, homozygous diploid, classical genetics PMID:20014041
- TUP1 (chromatin-silencing transcriptional regulator): null, homozygous diploid, systematic mutation set, severely sensitive PMID:20041210
- CAALFM_C208100WA (uncharacterized protein): overexpression, homozygous diploid, classical genetics PMID:23620174
- ERG1 (squalene monooxygenase): repressible, heterozygous diploid, classical genetics PMID:16246085
- MDR1 (Mdr1p): null, homozygous diploid, classical genetics PMID:10844673; null, homozygous diploid, classical genetics PMID:11709317; null, heterozygous diploid, classical genetics PMID:10844673
- NUE1: null, homozygous diploid, classical genetics PMID:31239372
- ARP2 (actin-related protein 2): null, homozygous diploid, classical genetics PMID:20141603
- CAS5 (Cas5p): null, haploid, classical genetics PMID:25182640; null, homozygous diploid, systematic mutation set, severely sensitive PMID:20041210
- SPT7 (SAGA histone acetyltransferase complex subunit): null, homozygous diploid, classical genetics PMID:35350439
- VPS28 (ESCRT-I subunit protein): null, homozygous diploid, classical genetics PMID:17005841
- GAL10 (bifunctional UDP-glucose 4-epimerase/aldose 1-epimerase): null, homozygous diploid, classical genetics, on galactose (but not glucose) as carbon source PMID:40867993
- PBS2 (mitogen-activated protein kinase kinase): null, homozygous diploid, classical genetics PMID:20140194
- MKC1 (mitogen-activated serine/threonine-protein kinase): null, homozygous diploid, classical genetics PMID:20865172; null, homozygous diploid, classical genetics, adherence-induced fluconazole resistance is decreased PMID:15800048
- MSI3 (adenyl-nucleotide exchange factor): repressible, heterozygous diploid, classical genetics, repressive conditions, doxycycline PMID:22713118
- SSK1 (mitogen-activated protein kinase kinase kinase): null, homozygous diploid, classical genetics PMID:39715274; null, homozygous diploid, classical genetics PMID:17664325
- NUO4: null, homozygous diploid, classical genetics PMID:31239372
- VPS51 (Vps51p): null, homozygous diploid, large-scale survey PMID:24363364
- EMF1: null, homozygous diploid, classical genetics PMID:31239372
- GPI19 (phosphatidylinositol N-acetylglucosaminyltransferase): repressible, heterozygous diploid, classical genetics, repressive conditions PMID:20576690

Parent terms: is a resistance to chemicals: decreased
